Set: Chorea minor
Species: Homo sapiens
Database: Enrichr library Rare Diseases AutoRIF ARCHS4 Predictions
Set type: genes associated with a disease
Resource: https://amp.pharm.mssm.edu/geneshot/

Genes (200):
ABCA2, ABR, ACAP3, ADAM11, ADGRB2, ADGRL1, AGAP2, AGAP3, AIFM3, AK5, ANKRD24, ARF3, ARHGEF11, ARHGEF2, ARHGEF25, ARHGEF4, ARL8A, ASPNAT, ATN1, ATP1A3, ATP2B2, ATP2B3, ATXN7L3, B3GAT1, BCL2L2,
BRSK1, BSN, CA11, CABP1, CADM3, CALM3, CAMK2A, CAMK2B, CAMKK2, CAMTA2, CASKIN1, CCK, CEND1, CHD5, CHN1, CHRM1, CLIP2, CLSTN3, CNTNAP1, CPLX1, CPLX2, CPNE6, DAGLA, DDN, DGKZ,
DIRAS1, DLG4, DLGAP1, DLGAP3, DNAJB2, DNAJC6, DNM1, DOT1L, FAIM2, FAM131B, FAM163B, FAM168A, FBXL16, FBXL19, FBXO41, GABBR1, GABRD, GAS7, GDI1, GIT1, GNAO1, GNB1, GPRC5B, GRIN1, GRINA,
GSK3A, HCN2, HPCA, HPCAL4, IDS, IGSF8, IQSEC2, IQSEC3, ITPK1, JPH3, KCNA2, KCNC1, KCNC3, KCNH3, KCNJ4, KCNJ9, KCNQ2, KCNS1, KCNT1, KCTD2, KIAA0513, KIF1A, KIF5A, KLC2, LGI3,
LMTK3, LYNX1, MADD, MAFG, MAP1A, MAP3K10, MAPK8IP1, MAPK8IP2, MAPK8IP3, MAPRE3, MGAT5B, MINK1, MTSS2, MTURN, NACC2, NCDN, NCS1, NDRG2, NGEF, NPTXR, NRGN, NRXN2, OLFM1, PACSIN1, PAQR6,
PCDHGC5, PDZD4, PFKFB3, PHF24, PHYHIP, PI4KA, PIP5K1C, PITPNM3, PKD1, PLEKHB1, PLEKHM2, PNMA8B, PPFIA3, PPP1R9B, PPP2R2C, PPP3R1, PRKAR1B, PRKCZ, PSD, RAB3A, RAB6B, RAP1GAP, RAPGEF4, REXO1, RIMS3,
RP5-1187M17.10, RPH3A, RUNDC3A, SBF1, SCAF1, SCAMP5, SCN1B, SEPTIN4, SEPTIN5, SIRPA, SLC12A5, SLC17A7, SLC1A2, SLC22A17, SLC25A23, SLC6A17, SLC6A7, SLC8A2, SNAP25, SNCB, SNPH, SPTAN1, SPTBN4, STX1A, STX1B,
SULT4A1, SV2B, SYN1, SYN2, SYNGR1, SYP, TEF, THRA, TMEM151B, TMEM59L, TMEM63B, TNK2, TOLLIP, TPPP, TUBB4A, UNC13A, UNC5A, USF2, USP12, VAMP2, VSNL1, WBP2, YWHAG, YWHAH, ZC3H7B
